Organism: Homo sapiens
Source: DisGeNET, all sources
Class: Finding

Score 0.1 to 0.3 (18):
- ACVR1 (activin A receptor type 1)
- FZD2 (frizzled class receptor 2)
- HOXA13 (homeobox A13)
- KMT2A (lysine methyltransferase 2A)
- PCNT (pericentrin)
- RAD21 (RAD21 cohesin complex component)
- GDF5 (growth differentiation factor 5)
- SMC1A (structural maintenance of chromosomes 1A)
- SMC3 (structural maintenance of chromosomes 3)
- NOG (noggin)
- HAAO (3-hydroxyanthranilate 3,4-dioxygenase)
- NIPBL (NIPBL cohesin loading factor)
- SETBP1 (SET binding protein 1)
- SETD5 (SET domain containing 5)
- FANCI (FA complementation group I)
- HDAC8 (histone deacetylase 8)
- SALL4 (spalt like transcription factor 4)
- CANT1 (calcium activated nucleotidase 1)

Disease: Short 1st metacarpal
UMLS: C1849311
